ROSE BENGAL
Homo sapiens, Harmonizome dataset DGIdb Drug Targets 2026

Link: https://dgidb.org/results?searchType=drug&searchTerms=ROSE BENGAL
Set type: drug
Association: protein-drug associations by data aggregation and curation
Measurement: association by data aggregation

Genes (7):
- BLM (BLM RecQ like helicase)
- THRB (thyroid hormone receptor beta)
- KAT2A (lysine acetyltransferase 2A)
- RECQL (RecQ like helicase)
- APEX1 (apurinic/apyrimidinic endodeoxyribonuclease 1)
- POLK (DNA polymerase kappa)
- VDR (vitamin D receptor)
